# Chediak-Higashi syndrome

Organism: Rattus norvegicus
Source: Alliance of Genome Resources disease annotations
Evidence codes: IAGP association of genotype and phenotype; IEA electronic annotation

A syndrome characterized by oculocutaneous albinism, immune deficiency, coagulation deficiency and neuropathy and that has material basis in homozygous or compound heterozygous mutation in the lysosomal trafficking regulator gene (LYST) on chromosome 1q42.

Associated genes (3):
- Lyst (lysosomal trafficking regulator): implicated via orthology, IEA based on BPH1 (Sce), LYST (Hsa), Lyst (Mmu), mv (Dme) | implicated, IAGP PMID:10384041
- Wdfy3 (WD repeat and FYVE domain containing 3): implicated via orthology, IEA based on BPH1 (Sce)
- Wdfy4 (WDFY family member 4): implicated via orthology, IEA based on BPH1 (Sce)

Identifier: DOID:2935
Synonyms: Chediak - Steinbrinck anomaly; Chediak-Steinbrinck-Higashi syndrome; CHS; Chédiak-Higashi syndrome; neutropenia and hyperlymphocytosis with large granular lymphocytes; oculocutaneous albinism with leukocyte defect
Parent terms: is a autosomal recessive disease; is a phagocyte bactericidal dysfunction; is a Syndromic Oculocutaneous Albinism; is a Hereditary Autoinflammatory Diseases
